Gene list: Meibomian_gland
Species: Homo sapiens
Database: Enrichr library Jensen TISSUES
Set type: genes or proteins expressed in a tissue or cell type
Resource: http://tissues.jensenlab.org/

Genes (16):
ALS2CL, ARHGEF19, ATP8B3, C16orf95, DNAJC15, FAR2, FOXC2, GTF2H4, LACRT, LCN1, MS4A14, RBM12, SPRR2B, SPRR2F, SPRR2G, ZMIZ2
